Compound: Kinome_1989
Species: Homo sapiens
Database: DSigDB
Evidence: kinase inhibitor profiling, Roche panel

Targets (1):
- MAPK14 (mitogen-activated protein kinase 14): Ki 0.501187 nM
